# T cell, Bone marrow, Multiple Myeloma

Organism: Homo sapiens
Source: CellMarker 2.0
Tissue: Bone marrow
Condition: Multiple Myeloma

Marker genes (3):
- CD3: experiment (PMID 35297204)
- CD4 (CD4 molecule): experiment (PMID 35297204)
- CD8A (CD8 subunit alpha): reported as CD8; experiment (PMID 35297204)

Cell Ontology: CL:0000084
Papers: Single-cell RNA-seq reveals clonal diversity and prognostic genes of relapsed multiple myeloma. Clinical and translational medicine 2022 (PMID 35297204)
